Organism: Homo sapiens
Source: Harmonizome dataset GeneSigDB Published Gene Signatures
Set type: PubMedID
Association: gene-PubMedID associations by PubMedID of publication reporting gene signature
Measurement: association by data aggregation

Genes (19):
ADAMDEC1 APOC1 BID CCL18 CCL5 CHI3L1 CHIT1 CTSB CXCL9 GPNMB GZMK LYZ MMP9 PCLAF PLA2G2D PLA2G7 RGS13 UBD VNN1

Set: 16373702-Table2a
Study: PMID:16373702
Link: http://genesigdb.org/genesigdb/signaturedetail.jsp?signatureId=16373702-Table2a
